Set: caveola
Species: Homo sapiens
Database: Harmonizome dataset GO Cellular Component Annotations 2025
Description: A membrane raft that forms small pit, depression, or invagination that communicates with the outside of a cell and extends inward, indenting the cytoplasm and the cell membrane. Examples include any of the minute pits or incuppings of the cell membrane formed during pinocytosis. Such caveolae may be pinched off to form free vesicles within the cytoplasm. (Gene Ontology, GO_0005901)
Link: http://amigo.geneontology.org/amigo/term/GO:0005901
Set type: cellular component
Association: gene-cellular component associations from curated gene annotations
Measurement: association by literature curation

Genes (63):
- ADCY8 (adenylate cyclase 8)
- ADTRP (androgen dependent TFPI regulating protein)
- AKAP6 (A-kinase anchoring protein 6)
- ASAH2 (N-acylsphingosine amidohydrolase 2)
- ATP2B4 (ATPase plasma membrane Ca2+ transporting 4)
- BMPR1A (bone morphogenetic protein receptor type 1A)
- BMPR2 (bone morphogenetic protein receptor type 2)
- CAV1 (caveolin 1)
- CAV2 (caveolin 2)
- CAV3 (caveolin 3)
- CAVIN1 (caveolae associated protein 1)
- CAVIN2 (caveolae associated protein 2)
- CAVIN3 (caveolae associated protein 3)
- CAVIN4 (caveolae associated protein 4)
- CBL (Cbl proto-oncogene)
- CD36 (CD36 molecule (CD36 blood group))
- CDH13 (cadherin 13)
- CLN3 (CLN3 lysosomal/endosomal transmembrane protein, battenin)
- CORO1C (coronin 1C)
- DLC1 (DLC1 Rho GTPase activating protein)
- EHD2 (EH domain containing 2)
- EMP2 (epithelial membrane protein 2)
- ENTPD1 (ectonucleoside triphosphate diphosphohydrolase 1)
- F2R (coagulation factor II thrombin receptor)
- FLOT1 (flotillin 1)
- FLOT2 (flotillin 2)
- FXYD1 (FXYD domain containing ion transport regulator 1)
- FZR1 (fizzy and cell division cycle 20 related 1)
- HCK (HCK proto-oncogene, Src family tyrosine kinase)
- HDAC6 (histone deacetylase 6)
- INSR (insulin receptor)
- IRS1 (insulin receptor substrate 1)
- JAK2 (Janus kinase 2)
- KCNA5 (potassium voltage-gated channel subfamily A member 5)
- KCNMA1 (potassium calcium-activated channel subfamily M alpha 1)
- KIF18A (kinesin family member 18A)
- LRP6 (LDL receptor related protein 6)
- LRP8 (LDL receptor related protein 8)
- LRRK2 (leucine rich repeat kinase 2)
- MAPK1 (mitogen-activated protein kinase 1)
- MAPK3 (mitogen-activated protein kinase 3)
- MLC1 (modulator of VRAC current 1)
- MYOF (myoferlin)
- NANOS3 (nanos C2HC-type zinc finger 3)
- NOS1AP (nitric oxide synthase 1 adaptor protein)
- PACSIN2 (protein kinase C and casein kinase substrate in neurons 2)
- PLPP1 (phospholipid phosphatase 1)
- PLPP2 (phospholipid phosphatase 2)
- PLVAP (plasmalemma vesicle associated protein)
- POPDC1 (popeye domain cAMP effector 1)
- PTCH1 (patched 1)
- PTGIS (prostaglandin I2 synthase)
- RANGRF (RAN guanine nucleotide release factor)
- SCARB1 (scavenger receptor class B member 1)
- SCN5A (sodium voltage-gated channel alpha subunit 5)
- SELE (selectin E)
- SLC6A3 (solute carrier family 6 member 3)
- SMOX (spermine oxidase)
- SMPD2 (sphingomyelin phosphodiesterase 2)
- SORBS1 (sorbin and SH3 domain containing 1)
- SRC (SRC proto-oncogene, non-receptor tyrosine kinase)
- TFPI (tissue factor pathway inhibitor)
- TGFBR2 (transforming growth factor beta receptor 2)
